# stigmatophore

Organism: Drosophila melanogaster
Source: FlyBase phenotype annotations (phenotypic class, or the anatomical structure affected)

External protrusion of the integument at the posterior terminal of the larva that houses the posterior spiracles. When the larva is buried in the semi-liquid medium where it feeds, the stigmatophore periscopes out of the medium, allowing the larva to continue breathing.

Genes whose perturbation gives this phenotype (8):
- Abd-B (Abdominal B): Abd-B<M1> PMID:10491268
- Btk (Bruton tyrosine kinase): Btk<k00206> PMID:25305143
- dome (domeless): dome<G0367>; dome<G0468> PMID:11696329
- ems (empty spiracles): ems<3> PMID:10491268; ems<2> PMID:10491268
- en (engrailed): en<E> PMID:15930099
- gbb (glass bottom boat): gbb<2> PMID:10353905; gbb<1> PMID:10353905; gbb<3> PMID:10353905
- grn (grain): grn<7L> PMID:11044401
- salm (spalt major): salm<2> PMID:10491268

Further genes annotated to more specific terms (91):
- 14-3-3zeta (14-3-3zeta)
- 3R-66-38 (3R-66-38)
- Abd-B::Dfd
- ali (alice)
- bcd (bicoid)
- cact (cactus)
- cic (capicua)
- crb (crumbs)
- CrebA (Cyclic-AMP response element binding protein A)
- ct (cut)
- cv-c (crossveinless c)
- cype (cyclope)
- Delta (delta)
- didum (dilute class unconventional myosin)
- dl (dorsal)
- dos (daughter of sevenless)
- dpp (decapentaplegic)
- dsb (debris buster)
- dsh (dishevelled)
- ea (easter)
- ebi (ebi)
- Egfr (Epidermal growth factor receptor)
- emc (extra macrochaetae)
- enc (encore)
- fand (fandango)
- fs(1)K10 (female sterile (1) K10)
- fs(2)mel3 (female sterile (2) maternal effect lethal 3)
- fs(2)mel7 (female sterile (2) maternal effect lethal 7)
- ftz-f1 (ftz transcription factor 1)
- gd (gastrulation-defective)
- gl(1)170-20 (gl(1)170-20)
- gl(2L)210-31 (gl(2L)210-31)
- gl(2L)266-11 (gl(2L)266-11)
- hb (hunchback)
- hh (hedgehog)
- hkb (huckebein)
- hop (hopscotch)
- KdelR (KDEL receptor)
- L (Lobe)
- l(2)gl (lethal (2) giant larvae)
- lilli (lilliputian)
- lin (lines)
- Med (Medea)
- Mmp1 (Matrix metalloproteinase 1)
- mod (modulo)
- Myd88 (Myd88)
- nanos (nanos)
- nej (nejire)
- nkd (naked cuticle)
- Nmt (N-myristoyl transferase)
- peb (pebbled)
- phyl (phyllopod)
- pll (pelle)
- Polr2B (RNA polymerase II subunit B)
- psq (pipsqueak)
- Raf (Raf oncogene)
- Ras85D (Ras oncogene at 85D)
- Rho1 (Rho1)
- sax (saxophone)
- Sce (Sex combs extra)
- scw (screw)
- sel (seele)
- sgg (shaggy)
- Shc (SHC-adaptor protein)
- shn (schnurri)
- sog (short gastrulation)
- sqd (squid)
- Src64B (Src oncogene at 64B)
- Stat92E (Signal-transducer and activator of transcription protein at 92E)
- tamo (tamo)
- tkv (thickveins)
- tll (tailless)
- tor (torso)
- trh (trachealess)
- trk (trunk)
- tsl (torso-like)
- ttk (tramtrack)
- tyn (trynity)
- ush (u-shaped)
- vri (vrille)
- vvl (ventral veins lacking)
- wek (weckle)
- wg (wingless)
- wol (wollknaeuel)
- X-103-22 (X-103-22)
- X-136-10 (X-136-10)
- X-195-35 (X-195-35)
- X-40-2 (X-40-2)
- X-72-7 (X-72-7)
- X-86-9 (X-86-9)
- zih

Identifier: FBbt:00000425
Parent terms: is a integumentary specialization; part of abdominal segment 8
Child terms with annotated genes: embryonic/larval posterior spiracle (97); Fell hair (1)
